Organism: Drosophila melanogaster
Source: Alliance of Genome Resources disease annotations
Evidence codes: IEA electronic annotation

Associated genes (4):
- gsb (gooseberry): implicated via orthology, IEA based on PAX3 (Hsa), Pax3 (Mmu)
- prd (paired): implicated via orthology, IEA based on PAX3 (Hsa), Pax3 (Mmu)
- gsb-n (gooseberry-neuro): implicated via orthology, IEA based on PAX3 (Hsa), Pax3 (Mmu)
- Mitf (mitf): implicated via orthology, IEA based on Mitf (Mmu)

Disease: Waardenburg syndrome type 1
A Waardenburg syndrome characterized by autosomal dominant inheritance of congenital deafness; pigmentation anomalies of eyes, hair, and skin; and dystopia canthorum that has material basis in heterozygous mutation in the PAX3 gene on chromosome 2q36.
Identifier: DOID:0110948
Synonyms: Waardenburg's syndrome type 1; Waardenburg syndrome type I; Waardenburg syndrome with dystopia canthorum; WS1
Parent terms: is a Waardenburg syndrome
